Organism: Homo sapiens
Source: Gene Ontology annotations
Aspect: biological process
Evidence codes: IDA direct assay; IMP mutant phenotype; ISS sequence or structural similarity; TAS traceable author statement

Genes annotated directly (36):
- SRC (SRC proto-oncogene, non-receptor tyrosine kinase): acts upstream of or within, IDA PMID:22732588
- PDGFRA (platelet derived growth factor receptor alpha): involved in, IDA PMID:8188664
- PTPN6 (protein tyrosine phosphatase non-receptor type 6): involved in, IDA (has input LILRB1; has input LILRB2; has input UniProtKB:O75022; has input LILRB4) PMID:18802077; IDA (has input LILRB1) PMID:9285411
- FGFR2 (fibroblast growth factor receptor 2): involved in, IDA PMID:15629145; IDA PMID:16844695
- PTK2B (protein tyrosine kinase 2 beta): involved in, IDA PMID:7544443
- BTK (Bruton tyrosine kinase): involved in, IDA PMID:11606584
- FYN (FYN proto-oncogene, Src family tyrosine kinase): involved in, ISS
- EFEMP1 (EGF-like fibulin extracellular matrix protein 1): involved in, IDA PMID:19804359
- FER (FER tyrosine kinase): involved in, IDA PMID:12972546; IDA PMID:19738202
- DDR2 (discoidin domain receptor tyrosine kinase 2): involved in, IDA PMID:20004161
- HCK (HCK proto-oncogene, Src family tyrosine kinase): involved in, IMP PMID:10092522
- FGFR1 (fibroblast growth factor receptor 1): involved in, IDA PMID:8622701
- ABI2 (abl interactor 2): acts upstream of or within, IDA PMID:17101133
- ABL2 (ABL proto-oncogene 2, non-receptor tyrosine kinase): involved in, IDA PMID:15886098
- FGFR4 (fibroblast growth factor receptor 4): involved in, IDA PMID:20683963
- FLT1 (fms related receptor tyrosine kinase 1): involved in, IDA PMID:11513746; IDA PMID:9299537
- ERBB2 (erb-b2 receptor tyrosine kinase 2): involved in, IDA PMID:12000754
- FGR (FGR proto-oncogene, Src family tyrosine kinase): involved in, IDA PMID:7519620; IDA PMID:8327512
- EPHB2 (EPH receptor B2): involved in, ISS
- FLT3 (fms related receptor tyrosine kinase 3): involved in, TAS PMID:19549778
- PDGFB (platelet derived growth factor subunit B): involved in, IDA PMID:10734101
- FLT4 (fms related receptor tyrosine kinase 4): involved in, IDA PMID:7898938
- PKDCC (protein kinase domain containing, cytoplasmic): involved in, IDA PMID:25171405
- SYK (spleen associated tyrosine kinase): involved in, ISS
- ZAP70 (zeta chain of T cell receptor associated protein kinase 70): acts upstream of or within, IDA PMID:22732588; IMP PMID:23620790
- FES (FES proto-oncogene, tyrosine kinase): involved in, IDA PMID:11509660; IDA PMID:15485904
- CSF1R (colony stimulating factor 1 receptor): involved in, IDA PMID:20504948
- PDGFRB (platelet derived growth factor receptor beta): involved in, IDA PMID:2850496
- KDR (kinase insert domain receptor): involved in, IDA PMID:10037737; IDA PMID:10102632
- BLK (BLK proto-oncogene, Src family tyrosine kinase): involved in, IDA PMID:30356214
- EPHA3 (EPH receptor A3): involved in, IDA (has input RUFY1) PMID:11877430
- LYN (LYN proto-oncogene, Src family tyrosine kinase): involved in, IDA (has input ITPR2) PMID:11782428; IDA PMID:7682714
- SRMS (src-related kinase lacking C-terminal regulatory tyrosine and N-terminal myristylation sites): involved in, IDA PMID:29496907
- NTRK1 (neurotrophic receptor tyrosine kinase 1): involved in, IDA PMID:2927393
- DYRK1A: acts upstream of or within, IDA PMID:9748265 | involved in, ISS
- ERBB4 (erb-b2 receptor tyrosine kinase 4): involved in, IDA PMID:18334220

Shown not to apply (1):
- ABI3 (ABI family member 3): acts upstream of or within, IDA PMID:17101133

Further genes annotated to more specific terms (14):
PIBF1, ALK, PTK6, IL15, PDGFA, JAK2, IL21, MAPK3, IFNL4, DDR1, PRLR, IGF1R, LTK, JAK3

GO term: peptidyl-tyrosine phosphorylation
The phosphorylation of peptidyl-tyrosine to form peptidyl-O4'-phospho-L-tyrosine.
Identifier: GO:0018108
Parent terms: is a protein phosphorylation
Child terms with annotated genes: tyrosine phosphorylation of STAT protein (6); peptidyl-tyrosine autophosphorylation (10); activation of Janus kinase activity (4)
